GPR182
Homo sapiens, miEAA, miRTarBase mature

microRNAs (13):
hsa-miR-1224-3p, hsa-miR-1229-3p, hsa-miR-1260a, hsa-miR-1260b, hsa-miR-150-5p, hsa-miR-2116-3p, hsa-miR-4713-5p, hsa-miR-4762-5p, hsa-miR-532-3p, hsa-miR-6511a-3p, hsa-miR-6511b-3p, hsa-miR-6784-3p, hsa-miR-6862-3p
